positive regulation of mesenchymal cell apoptotic process
Rattus norvegicus, Gene Ontology annotations

Any process that activates or increases the frequency, rate or extent of mesenchymal cell apoptotic process.

Identifier: GO:2001055
Parent terms: is a positive regulation of apoptotic process; is a regulation of mesenchymal cell apoptotic process
Regulates: positively regulates mesenchymal cell apoptotic process
Aspect: biological process
Evidence codes: IEA electronic annotation; IMP mutant phenotype; ISO sequence orthology

Genes annotated directly (4):
- Msx1 (msh homeobox 1): acts upstream of or within, ISO | involved in, IEA
- Msx2 (msh homeobox 2): acts upstream of or within, ISO
- Hoxa13 (homeo box A13): acts upstream of or within, ISO
- Pdcd10 (programmed cell death 10): involved in, IMP PMID:22482882
